Organism: Bos taurus
Source: Gene Ontology annotations
Aspect: molecular function
Evidence codes: IEA electronic annotation

Genes annotated directly (2):
- ASIC2 (acid sensing ion channel subunit 2): enables, IEA
- ASIC3 (acid sensing ion channel subunit 3): enables, IEA

Further genes annotated to more specific terms (24):
- KCNN3 (potassium calcium-activated channel subfamily N member 3)
- KCNMB3 (potassium calcium-activated channel subfamily M regulatory beta subunit 3)
- ANO1 (anoctamin 1)
- KCNMB4 (potassium calcium-activated channel subfamily M regulatory beta subunit 4)
- TRPM4 (transient receptor potential cation channel subfamily M member 4)
- KCNT2 (potassium sodium-activated channel subfamily T member 2)
- KCNMB1 (potassium calcium-activated channel subfamily M regulatory beta subunit 1)
- TMEM63A (transmembrane protein 63A)
- CATSPER4 (cation channel sperm associated 4)
- KCNN4 (potassium calcium-activated channel subfamily N member 4)
- ANO10 (anoctamin 10)
- TMEM63C (transmembrane protein 63C)
- KCNN2 (potassium calcium-activated channel subfamily N member 2)
- KCNMB2 (potassium calcium-activated channel subfamily M regulatory beta subunit 2)
- KCNK18 (potassium two pore domain channel subfamily K member 18)
- CATSPER1 (cation channel sperm associated 1)
- KCNMA1 (potassium calcium-activated channel subfamily M alpha 1)
- CALHM1 (calcium homeostasis modulator 1)
- KCNN1 (potassium calcium-activated channel subfamily N member 1)
- KCNT1 (potassium sodium-activated channel subfamily T member 1)
- TMEM63B (transmembrane protein 63B)
- TRPM5 (transient receptor potential cation channel subfamily M member 5)
- CATSPER2 (cation channel sperm associated 2)
- PKD2L1 (polycystin 2 like 1, transient receptor potential cation channel)

GO term: monoatomic ion-gated channel activity
Enables the transmembrane transfer of a solute by a channel that opens in response to a specific ion stimulus.
Identifier: GO:0022839
Synonyms: monoatomic ion gated channel activity
Parent terms: is a ligand-gated channel activity
Child terms with annotated genes: calcium-activated cation channel activity (22); intracellular sodium-activated potassium channel activity (2)
